Hearing Loss, Noise-Induced
Homo sapiens, Comparative Toxicogenomics Database

Identifier: MESH:D006317

Marker or mechanism genes (23):
- KCNE1 (potassium voltage-gated channel subfamily E regulatory subunit 1): PMID 16823764
- KCNQ1 (potassium voltage-gated channel subfamily Q member 1): PMID 16823764
- KCNQ4 (potassium voltage-gated channel subfamily Q member 4): PMID 16823764
- MIR107 (microRNA 107): PMID 23472202
- MIR10A (microRNA 10a): PMID 23472202
- MIR130B (microRNA 130b): PMID 23472202
- MIR146B (microRNA 146b): PMID 23472202
- MIR183 (microRNA 183): PMID 23472202
- MIR186 (microRNA 186): PMID 23472202
- MIR190B (microRNA 190b): PMID 23472202
- MIR200C (microRNA 200c): PMID 23472202
- MIR30D (microRNA 30d): PMID 23472202
- MIR30E (microRNA 30e): PMID 23472202
- MIR325 (microRNA 325): PMID 23472202
- MIR331 (microRNA 331): PMID 23472202
- MIR339 (microRNA 339): PMID 23472202
- MIR381 (microRNA 381): PMID 23472202
- MIR429 (microRNA 429): PMID 23472202
- MIR532 (microRNA 532): PMID 23472202
- MIR674: PMID 23472202
- MIR99B (microRNA 99b): PMID 23472202
- OGG1 (8-oxoguanine DNA glycosylase): PMID 24599382
- TAOK1 (TAO kinase 1): PMID 23472202
